Organism: Mus musculus
Source: miEAA, miRWalk Pathways mature

microRNAs (36):
mmu-let-7b-5p mmu-let-7c-5p mmu-miR-103-3p mmu-miR-106b-5p mmu-miR-122-5p mmu-miR-124-3p mmu-miR-133a-3p mmu-miR-134-5p mmu-miR-136-5p mmu-miR-141-3p mmu-miR-143-3p mmu-miR-146a-5p mmu-miR-155-5p mmu-miR-15a-5p mmu-miR-17-5p mmu-miR-181a-5p mmu-miR-19b-3p mmu-miR-1a-3p mmu-miR-200b-3p mmu-miR-200c-3p mmu-miR-20a-5p mmu-miR-26a-5p mmu-miR-297a-5p mmu-miR-301b-3p mmu-miR-30e-5p
mmu-miR-324-3p mmu-miR-340-5p mmu-miR-34b-5p mmu-miR-425-5p mmu-miR-449a-5p mmu-miR-451a mmu-miR-541-5p mmu-miR-709 mmu-miR-758-3p mmu-miR-9-5p mmu-miR-92a-3p

microRNA set: WP350 p38 MAPK Signaling Pathway
